Phenotype: genital disc
Species: Drosophila melanogaster
Database: FlyBase phenotype annotations (phenotypic class, or the anatomical structure affected)
Description: Imaginal disc that gives rise to the internal and external genitalia, analia and adult hindgut (Cohen, 1993). It is located just anterior to the anus of the larva, connected to the epidermis by a thick stalk at the posterior of the disc (Epper and Nothiger, 1982).
Identifier: FBbt:00001784
Parent terms: is a imaginal disc
Child terms with annotated genes: male genital disc (1); female genital disc (1); female genital primordium (1)

Genes whose perturbation gives this phenotype (12):
- dally (division abnormally delayed): dally<gem>
- did (diminished discs): did<1> PMID:17248839
- dsx (doublesex): dsx<M> PMID:7711745; dsx<1> PMID:11245569; dsx<1> PMID:12466197; 1 more
- E(z) (Enhancer of zeste): E(z)<5> PMID:17248839
- hh (hedgehog): hh<ts2> PMID:10446270
- ix (intersex): ix<2> PMID:26174668; ix<5> PMID:26174668; ix<1> PMID:26174668
- l(2)gd1 (lethal (2) giant discs 1): l(2)gd1<1> PMID:4994924
- mcd (microdiscs): mcd<1602> PMID:17248839
- mnd (minidiscs): mnd<1> PMID:17248839
- mxc (multi sex combs): mxc<16a-1> PMID:9691040; mxc<1> PMID:9691040
- Pen (Pendulin): oho31<k14401b> (larval stage) PMID:7790349
- qrt (quartet): qrt<1> PMID:17248839

Further genes annotated to more specific terms (1):
- tra2 (transformer 2)
